Set: TG(20:1(11Z)/16:1(9Z)/20:4(8Z,11Z,14Z,17Z))
Species: Homo sapiens
Database: Harmonizome dataset HMDB Metabolites of Enzymes
Link: http://www.hmdb.ca/metabolites/HMDB50466
Set type: metabolite
Association: protein-metabolite associations by manual literature curation
Measurement: association by literature curation

Genes (34):
APOA4, CES1, APOB, CPT1B, LIPA, PNPLA4, MOGAT3, CPT2, MOGAT1, PLB1, PNLIP, PNLIPRP1, MTTP, PNPLA3, LIPC, CPT1A, APOE, PNLIPRP2, CETP, DGAT2, P4HB, MGLL, APOA5, APOC3, CD36,
LPL, MOGAT2, DGAT1, CEL, LIPG, LIPF, SLC27A1, APOA1, LIPE
